Organism: Mus musculus
Source: MSigDB 2026.2.Mm, GO biological process

Members (7):
Bmp2, Chp2, Itga2, Mtmr9, Rgn, Rpl5, Smad3

Set: GOBP_POSITIVE_REGULATION_OF_PHOSPHATASE_ACTIVITY
positive regulation of phosphatase activity
Exact source: GO:0010922
